Organism: Homo sapiens
Source: Harmonizome dataset GeneRIF Biological Term Annotations
Set type: biological term
Association: gene-biological term associations from literature-supported statements describing functions of genes
Measurement: association by literature curation

Genes (138):
- ADAMTS1 (ADAM metallopeptidase with thrombospondin type 1 motif 1)
- TFPI (tissue factor pathway inhibitor)
- FOXO1 (forkhead box O1)
- GZMB (granzyme B)
- ELANE (elastase, neutrophil expressed)
- CASP7 (caspase 7)
- USP21 (ubiquitin specific peptidase 21)
- ADAMTS4 (ADAM metallopeptidase with thrombospondin type 1 motif 4)
- GZMM (granzyme M)
- CUX1 (cut like homeobox 1)
- F2 (coagulation factor II, thrombin)
- CAMP (cathelicidin antimicrobial peptide)
- MMP2 (matrix metallopeptidase 2)
- MMP12 (matrix metallopeptidase 12)
- ADAM17 (ADAM metallopeptidase domain 17)
- FAN1 (FANCD2 and FANCI associated nuclease 1)
- BACE2 (beta-secretase 2)
- EGFR (epidermal growth factor receptor)
- CFLAR (CASP8 and FADD like apoptosis regulator)
- VWF (von Willebrand factor)
- CCL5 (C-C motif chemokine ligand 5)
- NPSA (novel prostate-specific antigen)
- ST14 (ST14 transmembrane serine protease matriptase)
- IGF1 (insulin like growth factor 1)
- BMP1 (bone morphogenetic protein 1)
- NUDT18 (nudix hydrolase 18)
- CAPN1 (calpain 1)
- CTSG (cathepsin G)
- NUDT1 (nudix hydrolase 1)
- MMP8 (matrix metallopeptidase 8)
- CASP6 (caspase 6)
- PPL (periplakin)
- TMPRSS6 (transmembrane serine protease 6)
- ELAC2 (elaC ribonuclease Z 2)
- CCL4 (C-C motif chemokine ligand 4)
- ISG15 (ISG15 ubiquitin like modifier)
- IDE (insulin degrading enzyme)
- HTRA2 (HtrA serine peptidase 2)
- MDM2 (MDM2 proto-oncogene)
- SPPL3 (signal peptide peptidase like 3)
- HPN (hepsin)
- IL18 (interleukin 18)
- BID (BH3 interacting domain death agonist)
- CCL3 (C-C motif chemokine ligand 3)
- NEDD8 (NEDD8 ubiquitin like modifier)
- CYLD (CYLD lysine 63 deubiquitinase)
- EXOSC5 (exosome component 5)
- PCNT (pericentrin)
- MASP2 (MBL associated serine protease 2)
- DGCR8 (DGCR8 microprocessor complex subunit)
- CPSF3 (cleavage and polyadenylation specific factor 3)
- CASP9 (caspase 9)
- ASIC1 (acid sensing ion channel subunit 1)
- F12 (coagulation factor XII)
- PARL (presenilin associated rhomboid like)
- EME1 (essential meiotic structure-specific endonuclease 1)
- CASP8 (caspase 8)
- MAPT (microtubule associated protein tau)
- COL1A1 (collagen type I alpha 1 chain)
- BACE1 (beta-secretase 1)
- MMP7 (matrix metallopeptidase 7)
- PINK1 (PTEN induced kinase 1)
- TLR3 (toll like receptor 3)
- TNC (tenascin C)
- CCL21 (C-C motif chemokine ligand 21)
- MMP3 (matrix metallopeptidase 3)
- EIF2AK4 (eukaryotic translation initiation factor 2 alpha kinase 4)
- HTRA1 (HtrA serine peptidase 1)
- PAPPA (pappalysin 1)
- MUS81 (MUS81 structure-specific endonuclease subunit)
- TDP1 (tyrosyl-DNA phosphodiesterase 1)
- RIGI (RNA sensor RIG-I)
- HAMP (hepcidin antimicrobial peptide)
- PMEL (premelanosome protein)
- PRSS8 (serine protease 8)
- HYAL4 (hyaluronidase 4)
- HLA-DRB1 (major histocompatibility complex, class II, DR beta 1)
- ALOX5 (arachidonate 5-lipoxygenase)
- MAP3K8 (mitogen-activated protein kinase kinase kinase 8)
- FN1 (fibronectin 1)
- HLA-DRB3 (major histocompatibility complex, class II, DR beta 3)
- FCGR3A (Fc gamma receptor IIIa)
- SDC4 (syndecan 4)
- TMPRSS11D (transmembrane serine protease 11D)
- CTSB (cathepsin B)
- CCL11 (C-C motif chemokine ligand 11)
- FGF2 (fibroblast growth factor 2)
- PRNP (prion protein (Kanno blood group))
- COL7A1 (collagen type VII alpha 1 chain)
- GRIN1 (glutamate ionotropic receptor NMDA type subunit 1)
- ATG4A (autophagy related 4A cysteine peptidase)
- TPSAB1 (tryptase alpha/beta 1)
- HDAC7 (histone deacetylase 7)
- EPHA2 (EPH receptor A2)
- MUC2 (mucin 2, oligomeric mucus/gel-forming)
- BAX (BCL2 associated X, apoptosis regulator)
- PSMC5 (proteasome 26S subunit, ATPase 5)
- IL37 (interleukin 37)
- OTUD7B (OTU deubiquitinase 7B)
- CASP2 (caspase 2)
- CASP3 (caspase 3)
- F5 (coagulation factor V)
- CTSD (cathepsin D)
- ADAMTS13 (ADAM metallopeptidase with thrombospondin type 1 motif 13)
- HNRNPK (heterogeneous nuclear ribonucleoprotein K)
- VAMP2 (vesicle associated membrane protein 2)
- MMP9 (matrix metallopeptidase 9)
- ACAN (aggrecan)
- COL3A1 (collagen type III alpha 1 chain)
- CROT (carnitine O-octanoyltransferase)
- CLTRN (collectrin, amino acid transport regulator)
- ADAM28 (ADAM metallopeptidase domain 28)
- DROSHA (drosha ribonuclease III)
- ADGRB1 (adhesion G protein-coupled receptor B1)
- ROCK2 (Rho associated coiled-coil containing protein kinase 2)
- CTSK (cathepsin K)
- PROC (protein C, inactivator of coagulation factors Va and VIIIa)
- BCO2 (beta-carotene oxygenase 2)
- CPO (carboxypeptidase O)
- RHBDL2 (rhomboid like 2)
- CPSF2 (cleavage and polyadenylation specific factor 2)
- ALPL (alkaline phosphatase, biomineralization associated)
- TP73 (tumor protein p73)
- MMP14 (matrix metallopeptidase 14)
- MAVS (mitochondrial antiviral signaling protein)
- MST1 (macrophage stimulating 1)
- HSPA5 (heat shock protein family A (Hsp70) member 5)
- IL13RA2 (interleukin 13 receptor subunit alpha 2)
- SLC8A1 (solute carrier family 8 member A1)
- PSMC1 (proteasome 26S subunit, ATPase 1)
- COL1A2 (collagen type I alpha 2 chain)
- C4B (complement C4B (Chido/Rodgers blood group))
- DEFB1 (defensin beta 1)
- TICAM1 (TIR domain containing adaptor molecule 1)
- VTN (vitronectin)
- ADAMTS5 (ADAM metallopeptidase with thrombospondin type 1 motif 5)
- DBR1 (debranching RNA lariats 1)
- C3 (complement C3)

Set: cleaves
